# positive regulation of epithelial cell differentiation

Organism: Mus musculus
Source: Gene Ontology annotations
Aspect: biological process
Evidence codes: IDA direct assay; IEA electronic annotation; IMP mutant phenotype; ISO sequence orthology

Any process that activates or increases the frequency, rate or extent of epithelial cell differentiation.

Genes annotated directly (11):
- Acvrl1 (activin A receptor, type II-like 1): acts upstream of, ISO
- Commd5 (COMM domain containing 5): involved in, ISO
- Ctnnb1 (catenin beta 1): acts upstream of or within, IMP (occurs in lung alveolus; positively regulates epithelial cell differentiation) PMID:16040629
- Dmbt1 (deleted in malignant brain tumors 1): acts upstream of or within, IDA (positively regulates epithelial cell differentiation) PMID:15452149
- Foxn1 (forkhead box N1): involved in, IEA; ISO
- Gdf2 (growth differentiation factor 2): involved in, IEA; ISO
- Notch1 (notch 1): involved in, IEA
- Pax6 (paired box 6): acts upstream of or within, IMP (occurs in cornea epithelium; positively regulates epithelial cell differentiation) PMID:16080917
- Sox2 (SRY (sex determining region Y)-box 2): acts upstream of or within, IDA PMID:18374910
- Sox9 (SRY (sex determining region Y)-box 9): acts upstream of or within, IMP (positively regulates epithelial cell differentiation) PMID:17681175
- Wnt10b (WNT family member 10B): acts upstream of or within, IDA (occurs in hair follicle; positively regulates epithelial cell differentiation) PMID:18155657

Further genes annotated to more specific terms (56):
- Rfx3 (regulatory factor X, 3 (influences HLA class II expression))
- Foxa3 (forkhead box A3)
- Med1 (mediator complex subunit 1)
- Mesp1 (mesoderm posterior 1)
- Pax8 (paired box 8)
- Sprr5 (small proline rich protein 5)
- Lef1 (lymphoid enhancer binding factor 1)
- Btg1 (BTG anti-proliferation factor 1)
- Ipo7 (importin 7)
- Vezf1 (vascular endothelial zinc finger 1)
- Sult2b1 (sulfotransferase family, cytosolic, 2B, member 1)
- Pax2 (paired box 2)
- Bmp6 (bone morphogenetic protein 6)
- Macroh2a2 (macroH2A.2 histone)
- Vdr (vitamin D (1,25-dihydroxyvitamin D3) receptor)
- Bmp4 (bone morphogenetic protein 4)
- Mrtfa (myocardin related transcription factor A)
- Cyp27b1 (cytochrome P450, family 27, subfamily b, polypeptide 1)
- Ptch1 (patched 1)
- Foxc1 (forkhead box C1)
- Dsg1b (desmoglein 1 beta)
- Rptor (regulatory associated protein of MTOR, complex 1)
- Trp73 (transformation related protein 73)
- Ptch2 (patched 2)
- Dsg1c (desmoglein 1 gamma)
- Sfrp4 (secreted frizzled-related protein 4)
- Etv4 (ets variant 4)
- Lhx1 (LIM homeobox protein 1)
- Wfdc2 (WAP four-disulfide core domain 2)
- Bmp2 (bone morphogenetic protein 2)
- Kdf1 (keratinocyte differentiation factor 1)
- Bad (BCL2-associated agonist of cell death)
- Serpine1 (serine (or cysteine) peptidase inhibitor, clade E, member 1)
- Krt14 (keratin 14)
- Cd24a (CD24a antigen)
- Foxj1 (forkhead box J1)
- Prom1 (prominin 1)
- Gdnf (glial cell line derived neurotrophic factor)
- Sfn (stratifin)
- Lif (leukemia inhibitory factor)
- Tmem100 (transmembrane protein 100)
- Atoh8 (atonal bHLH transcription factor 8)
- Pkp1 (plakophilin 1)
- Ncoa3 (nuclear receptor coactivator 3)
- Dsp (desmoplakin)
- Ovol2 (ovo like zinc finger 2)
- Dsg1a (desmoglein 1 alpha)
- Prkch (protein kinase C, eta)
- Numa1 (nuclear mitotic apparatus protein 1)
- Etv2 (ets variant 2)
- Macroh2a1 (macroH2A.1 histone)
- Atoh1 (atonal bHLH transcription factor 1)
- Cops3 (COP9 signalosome subunit 3)
- Zeb2 (zinc finger E-box binding homeobox 2)
- Fgf2 (fibroblast growth factor 2)
- Alox8 (arachidonate 8-lipoxygenase)

Identifier: GO:0030858
Synonyms: up regulation of epithelial cell differentiation; up-regulation of epithelial cell differentiation; upregulation of epithelial cell differentiation
Parent terms: is a regulation of epithelial cell differentiation; is a positive regulation of cell differentiation
Regulates: positively regulates epithelial cell differentiation
Child terms with annotated genes: positive regulation of endothelial cell differentiation (12); positive regulation of epidermal cell differentiation (29); positive regulation of hepatocyte differentiation (3); positive regulation of mesenchymal to epithelial transition involved in metanephros morphogenesis (4); positive regulation of lung ciliated cell differentiation (3); positive regulation of lens fiber cell differentiation (2); positive regulation of neuroepithelial cell differentiation (7); positive regulation of type B pancreatic cell development (2); positive regulation of nephron tubule epithelial cell differentiation (3)
